Organism: Xenopus tropicalis
Source: Alliance of Genome Resources disease annotations
Evidence codes: IEA electronic annotation

Associated genes (1):
- prdm13 (PR domain containing 13): implicated via orthology, IEA based on Prdm13 (Dme)

Disease: North Carolina macular dystrophy
A retinal macular dystrophy characterized by limited drusen, larger confluent drusen, or severe colobomatous-like chorioretinal atrophy in the central macular region present at birth that are nonprogressive that has material basis in heterozygous mutation in a DNase I hypersensitivity site on chromosome 6q16 upstream of the PRDM13 gene.
Identifier: DOID:0070439
Synonyms: CAPED; central areolar pigment epithelial dystrophy; central retinal pigment epithelial dystrophy; MCDR1; NCMD; progressive foveal dystrophy
Parent terms: is a retinal macular dystrophy
